sporadic breast cancer
Danio rerio, Alliance of Genome Resources disease annotations

A breast carcinoma that occurs in people who do not have a family history of that cancer or an inherited change in their DNA that would increase their risk for that cancer.

Identifier: DOID:8029
Parent terms: is a breast carcinoma
Evidence codes: IEA electronic annotation

Associated genes (6):
- esr1 (estrogen receptor 1): implicated via orthology, IEA based on ESR1 (Hsa)
- mlh1 (mutL homolog 1, colon cancer, nonpolyposis type 2 (E. coli)): implicated via orthology, IEA based on MLH1 (Hsa)
- mthfr (methylenetetrahydrofolate reductase (NAD(P)H)): implicated via orthology, IEA based on MTHFR (Hsa)
- phb1 (prohibitin 1): implicated via orthology, IEA based on PHB1 (Hsa)
- ptena (phosphatase and tensin homolog A): implicated via orthology, IEA based on PTEN (Hsa)
- ptenb (phosphatase and tensin homolog B): implicated via orthology, IEA based on PTEN (Hsa)
